LRRC58
Homo sapiens, miEAA, miRTarBase mature

microRNAs (195):
hsa-miR-6852-5p, hsa-miR-5692b, hsa-miR-4776-3p, hsa-miR-297, hsa-miR-548ac, hsa-miR-574-5p, hsa-miR-197-3p, hsa-miR-5582-5p, hsa-miR-4418, hsa-miR-520b-3p, hsa-miR-24-3p, hsa-miR-548u, hsa-miR-183-5p, hsa-miR-4728-3p, hsa-miR-664a-5p, hsa-miR-3613-3p, hsa-miR-1305, hsa-miR-4732-5p, hsa-miR-17-5p, hsa-miR-544b, hsa-miR-106a-5p, hsa-miR-6506-5p, hsa-miR-4665-5p, hsa-miR-3155a, hsa-miR-573,
hsa-miR-548az-3p, hsa-miR-4659b-5p, hsa-miR-6791-3p, hsa-miR-192-5p, hsa-miR-4716-3p, hsa-miR-3199, hsa-miR-660-3p, hsa-miR-365b-5p, hsa-miR-6131, hsa-miR-4279, hsa-miR-302e, hsa-miR-6832-5p, hsa-miR-4731-5p, hsa-miR-526b-3p, hsa-miR-106b-5p, hsa-miR-6727-3p, hsa-miR-6086, hsa-miR-5698, hsa-miR-3659, hsa-miR-411-5p, hsa-miR-6715b-5p, hsa-miR-4775, hsa-miR-4723-5p, hsa-miR-513b-3p, hsa-miR-7108-5p,
hsa-miR-5010-5p, hsa-miR-3185, hsa-miR-6715a-3p, hsa-miR-1281, hsa-miR-376a-3p, hsa-miR-6747-3p, hsa-miR-520h, hsa-miR-484, hsa-miR-4525, hsa-miR-4477a, hsa-miR-520d-3p, hsa-miR-8070, hsa-miR-3529-5p, hsa-miR-4650-3p, hsa-miR-146b-3p, hsa-miR-190a-5p, hsa-miR-6794-5p, hsa-miR-501-3p, hsa-miR-4255, hsa-miR-625-5p, hsa-miR-6869-5p, hsa-miR-548av-3p, hsa-miR-372-3p, hsa-miR-3668, hsa-miR-506-3p,
hsa-miR-874-3p, hsa-miR-7976, hsa-miR-4690-5p, hsa-miR-590-3p, hsa-miR-6780b-5p, hsa-miR-519d-3p, hsa-miR-640, hsa-miR-4659a-5p, hsa-miR-7111-5p, hsa-miR-520c-3p, hsa-miR-520e-3p, hsa-miR-4516, hsa-miR-5089-5p, hsa-miR-655-5p, hsa-miR-186-3p, hsa-miR-8052, hsa-miR-6790-5p, hsa-miR-373-3p, hsa-miR-7155-3p, hsa-miR-5590-5p, hsa-miR-3157-3p, hsa-miR-377-5p, hsa-miR-663b, hsa-miR-4438, hsa-miR-1205,
hsa-miR-7151-3p, hsa-miR-7152-3p, hsa-miR-365a-5p, hsa-miR-124-3p, hsa-miR-767-5p, hsa-miR-4691-3p, hsa-miR-4470, hsa-miR-599, hsa-miR-1468-3p, hsa-miR-6829-3p, hsa-miR-124-5p, hsa-miR-122-3p, hsa-miR-5680, hsa-miR-4794, hsa-miR-20a-5p, hsa-miR-4802-3p, hsa-miR-4658, hsa-miR-548ax, hsa-miR-548f-3p, hsa-miR-6742-3p, hsa-miR-5583-3p, hsa-miR-939-3p, hsa-miR-8066, hsa-miR-548d-3p, hsa-miR-1247-3p,
hsa-miR-7161-5p, hsa-miR-4269, hsa-miR-4717-3p, hsa-miR-3616-5p, hsa-miR-150-5p, hsa-miR-6799-3p, hsa-miR-520a-3p, hsa-miR-376b-3p, hsa-miR-302b-3p, hsa-miR-4531, hsa-miR-4517, hsa-miR-8087, hsa-miR-6811-5p, hsa-miR-3149, hsa-miR-6511b-5p, hsa-miR-330-3p, hsa-miR-3155b, hsa-miR-548ar-3p, hsa-miR-675-3p, hsa-miR-3173-5p, hsa-miR-302c-3p, hsa-miR-4677-3p, hsa-miR-190b-5p, hsa-miR-4434, hsa-miR-4735-5p,
hsa-miR-4271, hsa-miR-6783-3p, hsa-miR-379-5p, hsa-miR-1275, hsa-miR-1234-3p, hsa-miR-5692c, hsa-miR-576-3p, hsa-miR-95-5p, hsa-miR-1200, hsa-miR-512-3p, hsa-miR-1976, hsa-miR-6778-3p, hsa-miR-509-5p, hsa-miR-637, hsa-miR-3136-3p, hsa-miR-509-3-5p, hsa-miR-520g-3p, hsa-miR-1343-3p, hsa-miR-4485-5p, hsa-miR-548h-3p, hsa-miR-3157-5p, hsa-miR-8075, hsa-miR-4725-3p, hsa-miR-548z, hsa-miR-7852-3p,
hsa-miR-548bb-3p, hsa-miR-619-5p, hsa-miR-562, hsa-miR-302a-3p, hsa-miR-502-3p, hsa-miR-5589-5p, hsa-miR-6853-3p, hsa-miR-548ao-5p, hsa-miR-7107-5p, hsa-miR-20b-5p, hsa-miR-6870-5p, hsa-miR-4722-3p, hsa-miR-302d-3p, hsa-miR-548a-3p, hsa-miR-5585-5p, hsa-miR-4324, hsa-miR-4451, hsa-miR-5703, hsa-miR-93-5p, hsa-miR-548e-3p
